Organism: Homo sapiens
Source: miEAA, GO Annotations indirect mature

microRNAs (248):
hsa-miR-6785-5p hsa-miR-5582-3p hsa-miR-6822-5p hsa-miR-3688-3p hsa-miR-6838-5p hsa-miR-410-3p hsa-miR-6786-3p hsa-miR-135b-3p hsa-miR-6846-5p hsa-miR-6779-5p hsa-miR-6747-3p hsa-miR-338-5p hsa-miR-3689a-3p hsa-miR-3192-5p hsa-miR-3714 hsa-miR-671-5p hsa-miR-5694 hsa-miR-6828-5p hsa-miR-4452 hsa-miR-548ah-5p hsa-miR-4310 hsa-miR-4705 hsa-miR-3913-5p hsa-miR-34c-5p hsa-miR-6727-3p
hsa-miR-132-3p hsa-miR-668-5p hsa-miR-520f-5p hsa-miR-449a hsa-miR-6750-5p hsa-miR-4799-5p hsa-miR-486-3p hsa-miR-1976 hsa-miR-7851-3p hsa-miR-30c-2-3p hsa-miR-650 hsa-miR-544b hsa-miR-17-5p hsa-miR-218-5p hsa-miR-6499-3p hsa-miR-4649-3p hsa-miR-4743-3p hsa-miR-3690 hsa-miR-485-5p hsa-miR-4999-3p hsa-miR-4728-5p hsa-miR-4324 hsa-miR-1827 hsa-miR-1277-5p hsa-miR-3612
hsa-miR-4257 hsa-miR-223-5p hsa-miR-7151-3p hsa-miR-378a-5p hsa-miR-487a-3p hsa-miR-380-5p hsa-miR-3680-5p hsa-miR-187-5p hsa-miR-155-5p hsa-miR-6130 hsa-miR-603 hsa-miR-511-3p hsa-miR-6807-5p hsa-miR-503-5p hsa-miR-3163 hsa-miR-6513-5p hsa-miR-646 hsa-miR-490-3p hsa-miR-106a-5p hsa-miR-4673 hsa-miR-20b-5p hsa-miR-3689c hsa-miR-455-3p hsa-miR-30b-3p hsa-miR-4439
hsa-miR-1321 hsa-miR-5690 hsa-miR-3136-5p hsa-miR-4478 hsa-miR-6867-5p hsa-miR-7152-5p hsa-miR-362-3p hsa-miR-6855-3p hsa-miR-3927-3p hsa-miR-5571-5p hsa-miR-6771-5p hsa-miR-498-5p hsa-miR-6720-3p hsa-miR-377-3p hsa-miR-6133 hsa-miR-8066 hsa-miR-6086 hsa-miR-744-3p hsa-miR-6877-3p hsa-miR-329-3p hsa-miR-4524a-5p hsa-miR-548e-3p hsa-miR-887-5p hsa-miR-5584-5p hsa-miR-6083
hsa-miR-519d-3p hsa-miR-8068 hsa-miR-4719 hsa-miR-526b-3p hsa-miR-6501-5p hsa-miR-4714-3p hsa-miR-3689b-3p hsa-miR-449b-5p hsa-miR-4501 hsa-miR-548az-3p hsa-miR-4762-5p hsa-miR-195-5p hsa-miR-6504-3p hsa-miR-3126-5p hsa-miR-940 hsa-miR-1910-3p hsa-miR-6884-5p hsa-miR-548a-3p hsa-miR-4524b-5p hsa-miR-190a-3p hsa-miR-5190 hsa-miR-216b-5p hsa-miR-6831-5p hsa-miR-1237-5p hsa-miR-6883-5p
hsa-miR-3149 hsa-miR-106b-5p hsa-miR-6835-3p hsa-miR-758-5p hsa-miR-4645-5p hsa-miR-4796-3p hsa-miR-6857-3p hsa-miR-6736-3p hsa-miR-3622b-3p hsa-miR-367-5p hsa-miR-8076 hsa-miR-548f-3p hsa-miR-383-5p hsa-miR-134-5p hsa-miR-3609 hsa-miR-6787-3p hsa-miR-6799-5p hsa-miR-4798-3p hsa-miR-1267 hsa-miR-6765-3p hsa-miR-6834-5p hsa-miR-4722-3p hsa-miR-3074-5p hsa-miR-377-5p hsa-miR-4472
hsa-miR-3929 hsa-miR-15b-5p hsa-miR-6516-5p hsa-miR-3074-3p hsa-miR-16-5p hsa-miR-665 hsa-miR-4254 hsa-miR-4652-3p hsa-miR-552-3p hsa-miR-1200 hsa-miR-6500-3p hsa-miR-21-5p hsa-miR-3122 hsa-miR-6848-5p hsa-miR-6876-5p hsa-miR-1304-3p hsa-miR-3934-5p hsa-miR-5007-3p hsa-miR-5011-5p hsa-miR-7852-3p hsa-miR-4697-5p hsa-miR-2467-3p hsa-miR-3164 hsa-miR-4252 hsa-miR-92a-2-5p
hsa-miR-7157-5p hsa-miR-216a-5p hsa-miR-548e-5p hsa-miR-9500 hsa-miR-6819-3p hsa-miR-6788-5p hsa-miR-4722-5p hsa-miR-4510 hsa-miR-6875-5p hsa-miR-4261 hsa-miR-2278 hsa-miR-3140-3p hsa-miR-4772-3p hsa-miR-7106-5p hsa-miR-4294 hsa-miR-34a-5p hsa-miR-342-3p hsa-miR-154-3p hsa-miR-6759-3p hsa-miR-93-5p hsa-miR-149-3p hsa-miR-6746-5p hsa-miR-6760-5p hsa-miR-183-3p hsa-miR-8485
hsa-miR-497-5p hsa-miR-6808-5p hsa-miR-4476 hsa-miR-7977 hsa-miR-6893-5p hsa-miR-219a-1-3p hsa-miR-107 hsa-miR-548ar-3p hsa-miR-3622a-3p hsa-miR-3941 hsa-miR-95-5p hsa-miR-4513 hsa-miR-3162-5p hsa-miR-6511a-5p hsa-miR-6129 hsa-miR-424-5p hsa-miR-6820-3p hsa-miR-4653-3p hsa-miR-4488 hsa-miR-532-5p hsa-miR-3668 hsa-miR-4739 hsa-miR-4633-5p hsa-miR-192-5p hsa-miR-215-5p
hsa-miR-4736 hsa-miR-4447 hsa-miR-450a-1-3p hsa-miR-15a-5p hsa-miR-4279 hsa-miR-6780a-5p hsa-miR-30c-1-3p hsa-miR-6890-3p hsa-miR-4537 hsa-miR-4423-5p hsa-miR-33a-3p hsa-miR-34b-3p hsa-miR-1273h-5p hsa-miR-4282 hsa-miR-103a-3p hsa-miR-4756-5p hsa-miR-563 hsa-miR-3614-5p hsa-miR-3118 hsa-miR-20a-5p hsa-miR-545-5p hsa-miR-6127 hsa-miR-4668-3p

microRNA set: regulation of double-strand break repair via nonhomologous end joining (GO:2001032)
